microRNA set: KCNB2
Species: Homo sapiens
Database: miEAA, miRTarBase mature

microRNAs (1):
hsa-miR-493-3p
